Bladder-plasmacytoid dendritic cell
Homo sapiens, Harmonizome dataset Tabula Sapiens Gene-Cell Associations

plasmacytoid dendritic cell from bladder associated with CL_0000784 (Tabula Sapiens)

Set type: cell type
Association: gene-cell type associations by differential expression of gene across cell types
Measurement: gene expression by RNA-seq

Genes (100):
SLC32A1 CLEC4C GZMB SMPD3 LILRA4 IRF7 PLD4 KCNG2 PTCRA PACSIN1 IRF4 SLC12A3 EPHB1 LDLRAD4 KCNK17 SPIB TTN PRPS2 TPM1 LAMP5 CLIC3 MMP11 NAPSA ZFAT NREP
FXYD2 GHRL CSTB RAB11FIP3 MMP15 BAMBI PTGDS PBLD SLC25A4 GNMT PFKP EGLN3 ACP5 GSTM3 EMC10 AKR1B1 GPR183 LRRK2 PROC GCHFR FADS2 SNTA1 ISYNA1 C1QB FDX1
WNT5B SLITRK5 MYBL2 CIB2 SLC7A5 LRRC39 HOPX MDH1 S100A1 CREM CRYM DUOX1 PRICKLE1 TSPAN2 SC5D MMP1 CHAF1A COL1A1 INAFM2 DRD4 SDK2 DENND5B IRF8 NCAM1 SCAMP5
DNER TMEM88 PDLIM5 TPM2 S100A2 SEMA7A BDH2 SHMT1 UPK3A CXCL1 ARID3A QPRT SPINK2 FTL CCDC28B GDF15 FASN QDPR DNAJC12 ALOX5AP TNNI2 BRSK2 SUCLG1 CYP46A1 P2RY6
